# AGG codon-amino acid adaptor activity

Organism: Drosophila melanogaster
Source: Gene Ontology annotations
Aspect: molecular function
Evidence codes: ISM sequence model

A triplet codon-amino acid adaptor activity that recognizes an AGG codon.

Genes annotated directly (3):
- tRNA:Arg-CCT-1-2 (transfer RNA:Arginine-CCT 1-2): enables, ISM PMID:26673694
- tRNA:Arg-CCT-1-3 (transfer RNA:Arginine-CCT 1-3): enables, ISM PMID:26673694
- tRNA:Arg-CCT-1-1 (transfer RNA:Arginine-CCT 1-1): enables, ISM PMID:26673694

Identifier: GO:0033448
Parent terms: is a triplet codon-amino acid adaptor activity
